# abnormal semicircular canal ampulla morphology

Organism: Mus musculus
Source: Mouse Genome Informatics, Mammalian Phenotype annotations of single-gene genotypes

any structural anomaly of the spherical enlargement at the base of each semicircular canal where they connect with the utricle, containing the crista ampullaris which detects movement of the fluid within the canals

Genes whose perturbation gives this phenotype (7):
- Eya1 (EYA transcriptional coactivator and phosphatase 1): Eya1<bor>/Eya1<tm1Rilm> PMID:18678597; Eya1<bor>/Eya1<bor> PMID:18678597; Eya1<tm1Rilm>/Eya1<+> PMID:18678597
- Jag1 (jagged 1): Jag1<Slalom>/Jag1<+> PMID:11181574; Jag1<Mhdahtu>/Jag1<+> PMID:11259677
- Lmo4 (LIM domain only 4): Lmo4<tm1Gan>/Lmo4<tm1Gan> PMID:19913004
- Pax2 (paired box 2): Pax2<tm1Pgr>/Pax2<tm1Pgr> PMID:15242798
- Tbx1 (T-box 1): Tbx1<nmf219>/Tbx1<nmf219> PMID:31550482
- Tbx10 (T-box 10): Tbx10<Dc>/Tbx10<+> PMID:5297683
- Zeb1 (zinc finger E-box binding homeobox 1): Zeb1<Tw>/Zeb1<+> PMID:13539273

Further genes annotated to more specific terms (27):
Cacng2, Bdnf, Dlx5, Ntrk2, Sig, Slc26a4, Chd7, Slc12a2, Naglu, Srrm4, nv, Slitrk6, Gbx2, Kcne1, Kcnq1, Myo6, Espn, Fgf10, Kcnj10, Hmx2, Grxcr1, Hoxa1, Hmx3, Mcoln3, Otog,
Pou4f3, Six1

Identifier: MP:0008488
Synonyms: abnormal membranous ampullae of the semicircular ducts
Parent terms: is a abnormal semicircular canal morphology
Child terms with annotated genes: abnormal crista ampullaris morphology (30); absent semicircular canal ampulla (1)
